positive regulation of DNA metabolic process
Canis lupus familiaris, Gene Ontology annotations

Any process that activates or increases the frequency, rate or extent of the chemical reactions and pathways involving DNA.

Identifier: GO:0051054
Synonyms: positive regulation of DNA metabolism; up regulation of DNA metabolic process; up-regulation of DNA metabolic process; upregulation of DNA metabolic process
Parent terms: is a positive regulation of macromolecule metabolic process; is a regulation of DNA metabolic process
Regulates: positively regulates DNA metabolic process
Child terms with annotated genes: positive regulation of telomere maintenance (24); positive regulation of DNA repair (77); positive regulation of DNA replication (22); positive regulation of DNA recombination (38); positive regulation of strand invasion (1); positive regulation of mitochondrial DNA metabolic process (2); positive regulation of DNA catabolic process (1); positive regulation of DNA biosynthetic process (6)
Aspect: biological process
Evidence codes: IEA electronic annotation

Genes annotated directly: involved in, IEA (4):
- ATAD5 (ATPase family AAA domain containing 5)
- INO80 (INO80 complex ATPase subunit)
- KMT5B (lysine methyltransferase 5B)
- KMT5C (lysine methyltransferase 5C)

Further genes annotated to more specific terms (121):
A0A8I3N6F7, A0A8I3ND75, ABRAXAS1, ACTL6A, ACTR8, ATM, BABAM1, BABAM2, BAZ1A, BRCA1, BRD8, BRPF3, CCDC117, CDC7, CEBPG, CREBBP, CTC1, CYREN, DBF4B, DHX36, DHX9, DMAP1, DNA2, DYRK1A, E2F7,
E2F8, EGFR, ENDOG, EP400, EPC2, ERCC2, EREG, EYA1, EYA2, EYA3, EYA4, FAF1, FANCB, FBXO4, FGF10, FOXM1, FUNDC2, GNL3, HDAC10, HDGFL2, HGF, HMCES, HMGB1, IL4, IL6,
ING3, INO80C, INO80D, KAT7, LOC100686099, LOC119868036, LOC119877539, LOC610150, MAD2L2, MBTD1, MGMT, MLH1, MORF4L2, MRE11, MRGBP, MSH2, NABP2, NFRKB, NPAS2, NPM2, OOEP, PARP1, PARP3, PAXIP1, PCNA,
PDGFB, PDGFRB, PELI1, PNKP, PPP1R10, PRKCD, PRKCG, PRKD2, PRKDC, PRMT1, RAD50, RIF1, RNF168, RPS3, RTEL1, RUVBL1, RUVBL2, SHLD1, SIRT6, SKP2, SLF1, SLF2, SLX1A, SLX4, SMCHD1,
SPIRE1, SPIRE2, SSBP1, STN1, TERF2, TFPT, TFRC, TGFB1, TMEM161A, TNFSF13, TNKS, TNKS2, TP53BP1, TRIM28, UIMC1, VPS72, WRAP53, WRN, YY1, ZCWPW1, ZNF467
